positive regulation of endocytic recycling
Dictyostelium discoideum, Gene Ontology annotations

Any process that activates or increases the frequency, rate or extent of endocytic recycling.

Identifier: GO:2001137
Parent terms: is a positive regulation of intracellular transport; is a regulation of endocytic recycling
Regulates: positively regulates endocytic recycling
Aspect: biological process
Evidence codes: IMP mutant phenotype

Genes annotated directly (1):
- DDB_G0292878 (hypothetical protein): involved in, IMP (has output retromer complex) PMID:27647881
